agenesis of the corpus callosum with peripheral neuropathy
Homo sapiens, Alliance of Genome Resources disease annotations

A neurodegenerative disease characterized by autosomal recessive inheritance with early onset of severe sensory-motor polyneuropathy, variable degree of agenesis of the corpus callosum, amyotrophy, hypotonia, and cognitive impairment that has material basis in homozygous or compound heterozygous mutation in the SLC12A6 gene on chromosome 15q14.

Identifier: DOID:0090003
Synonyms: ACCPN; agenesis of corpus callosum with neuronopathy; agenesis of corpus callosum with peripheral neuropathy; Agenesis of Corpus Callosum with Polyneuropathy; Andermann syndrome; Charlevoix disease
Parent terms: is a autosomal recessive disease; is a neurodegenerative disease; is a neuropathy; is a Agenesis of Corpus Callosum
Evidence codes: IAGP association of genotype and phenotype; IEA electronic annotation

Associated genes (1):
- SLC12A6 (solute carrier family 12 member 6): implicated, IAGP PMID:16606917; IAGP | implicated via orthology, IEA based on Slc12a6 (Mmu)
